Superficial cortical plate, Brain
Homo sapiens, singleCellBase

Papers: Electrophysiological Maturation of Cerebral Organoids Correlates with Dynamic Morphological and Cellular Development
Tissue: Brain

Markers, PMID 32976764 (1):
- SATB2 (SATB homeobox 2)
